regulation of cell cycle switching, mitotic to meiotic cell cycle
Candida albicans SC5314, Gene Ontology annotations

Any process that modulates the frequency, rate, or extent of mitotic to meiotic cell cycle switching, the process in which a cell switches cell cycle mode from mitotic to meiotic division.

Identifier: GO:0110044
Parent terms: is a regulation of mitotic cell cycle; is a regulation of cell cycle process; is a regulation of meiotic cell cycle
Regulates: regulates cell cycle switching, mitotic to meiotic cell cycle
Child terms with annotated genes: negative regulation of cell cycle switching, mitotic to meiotic cell cycle (3)
Aspect: biological process
Evidence codes: IEA electronic annotation

Genes annotated directly (1):
- CDC28 (cyclin-dependent serine/threonine-protein kinase): acts upstream of or within, IEA

Further genes annotated to more specific terms (2):
- SHA3 (putative serine/threonine protein kinase)
- TOR1 (phosphatidylinositol kinase-related protein kinase)
